Organism: Homo sapiens
Source: miEAA, MNDR precursor

microRNAs (4):
hsa-mir-221, hsa-mir-183, hsa-mir-146b, hsa-mir-199b

microRNA set: Carcinoma thyroid follicular
